human papillomavirus 73: curated Gene Ontology annotations
Source: UniProt-GOA
Evidence codes: IDA direct assay; IPI physical interaction

host cell nucleus (cellular component, GO:0042025)
- E6 (Protein E6): part of, IDA PMID:22013048

protein binding (molecular function, GO:0005515)
- E6: enables, IPI with UniProtKB:O15018 PMID:36115835; enables, IPI with UniProtKB:P78352 PMID:36115835; enables, IPI with UniProtKB:Q02410 PMID:36115835
